PD178060
Homo sapiens, Probes & Drugs

Targets (5):
- CTRC (chymotrypsin C): biochemical pActivity 7.82
- PLAU (plasminogen activator, urokinase): biochemical pActivity 5.77
- ELANE (elastase, neutrophil expressed): biochemical pActivity 7.35
- F2 (coagulation factor II, thrombin): biochemical pActivity 5.33
- KLKB1 (kallikrein B1): biochemical pActivity 5.21
